Disease: Autism Spectrum Disorders
Species: Homo sapiens
Database: DisGeNET, curated associations
UMLS: C1510586
Class: Mental or Behavioral Dysfunction

Associated genes (85):
- CHD8 (chromodomain helicase DNA binding protein 8): score 0.80; CLINGEN, CTD; 8 papers
- NRXN2 (neurexin 2): score 0.74; CTD, GENOMICS_ENGLAND; 2 papers
- CNTNAP2 (contactin associated protein 2): score 0.70; CTD; 4 papers
- SHANK3 (SH3 and multiple ankyrin repeat domains 3): score 0.70; CTD; 2 papers
- NRXN1 (neurexin 1): score 0.60; CTD; 1 papers
- NLGN3 (neuroligin 3): score 0.60; GENOMICS_ENGLAND; 0 papers
- EN2 (engrailed homeobox 2): score 0.59; CTD; 1 papers
- DLG4 (discs large MAGUK scaffold protein 4): score 0.55; CTD; 1 papers
- GABRB3 (gamma-aminobutyric acid type A receptor subunit beta3): score 0.54; CTD; 1 papers
- SCN1A (sodium voltage-gated channel alpha subunit 1): score 0.53; CTD; 1 papers
- MEF2C (myocyte enhancer factor 2C): score 0.41; CTD; 1 papers
- AVPR1A (arginine vasopressin receptor 1A): score 0.40; CTD; 1 papers
- BDNF (brain derived neurotrophic factor): score 0.40; CTD; 1 papers
- OXTR (oxytocin receptor): score 0.40; CTD; 1 papers
- RELN (reelin): score 0.40; CTD; 2 papers
- NLGN4X (neuroligin 4 X-linked): score 0.40; CTD; 1 papers
- PTCHD1 (patched domain containing 1): score 0.40; CTD; 2 papers
- GRIN2B (glutamate ionotropic receptor NMDA type subunit 2B): score 0.38; CTD; 1 papers
- ITGB3 (integrin subunit beta 3): score 0.37; CTD; 1 papers
- FOXP1 (forkhead box P1): score 0.37; CTD; 1 papers
- IL1RAPL1 (interleukin 1 receptor accessory protein like 1): score 0.36; CTD; 1 papers
- DPP6 (dipeptidyl peptidase like 6): score 0.35; CTD; 2 papers
- DPYD (dihydropyrimidine dehydrogenase): score 0.34; CTD; 2 papers
- RAI1 (retinoic acid induced 1): score 0.34; CTD; 1 papers
- CHD2 (chromodomain helicase DNA binding protein 2): score 0.33; CTD; 1 papers
- NRXN3 (neurexin 3): score 0.33; GENOMICS_ENGLAND; 1 papers
- ANKRD11 (ankyrin repeat domain 11): score 0.33; CTD; 1 papers
- CDH10 (cadherin 10): score 0.32; CTD; 1 papers
- JARID2 (jumonji and AT-rich interaction domain containing 2): score 0.32; CTD; 1 papers
- MTNR1A (melatonin receptor 1A): score 0.32; CTD; 1 papers
- RYR2 (ryanodine receptor 2): score 0.32; CTD; 1 papers
- SLC1A1 (solute carrier family 1 member 1): score 0.32; CTD; 1 papers
- GPR50 (G protein-coupled receptor 50): score 0.32; CTD; 1 papers
- TRIP12 (thyroid hormone receptor interactor 12): score 0.32; GENOMICS_ENGLAND; 1 papers
- TSHZ3 (teashirt zinc finger homeobox 3): score 0.32; CTD; 1 papers
- CEP41 (centrosomal protein 41): score 0.32; CTD; 1 papers
- DLX1 (distal-less homeobox 1): score 0.31; CTD; 1 papers
- DNMT3A (DNA methyltransferase 3 alpha): score 0.31; CTD; 1 papers
- GLRA2 (glycine receptor alpha 2): score 0.31; GENOMICS_ENGLAND; 1 papers
- GTF2I (general transcription factor IIi): score 0.31; CTD; 1 papers
- HFE (homeostatic iron regulator): score 0.31; CTD; 1 papers
- MTNR1B (melatonin receptor 1B): score 0.31; CTD; 1 papers
- PAH (phenylalanine hydroxylase): score 0.31; CTD; 1 papers
- PCDH9 (protocadherin 9): score 0.31; CTD; 1 papers
- RARB (retinoic acid receptor beta): score 0.31; CTD; 1 papers
- USH2A (usherin): score 0.31; CTD; 1 papers
- DIP2A (DIP2 acetate--CoA ligase A): score 0.31; CTD; 1 papers
- SIN3A (SIN3 transcription regulator family member A): score 0.31; CTD; 1 papers
- FEV (FEV transcription factor, ETS family member): score 0.31; CTD; 1 papers
- DPP10 (dipeptidyl peptidase like 10): score 0.31; CTD; 1 papers
- DIPK2B (divergent protein kinase domain 2B): score 0.31; CTD; 2 papers
- TET1 (tet methylcytosine dioxygenase 1): score 0.31; CTD; 1 papers
- UPP2 (uridine phosphorylase 2): score 0.31; CTD; 1 papers
- DIPK2A (divergent protein kinase domain 2A): score 0.31; CTD; 1 papers
- CA2 (carbonic anhydrase 2): score 0.30; CTD; 1 papers
- CIRBP (cold inducible RNA binding protein): score 0.30; CTD; 1 papers
- DHCR24 (24-dehydrocholesterol reductase): score 0.30; CTD; 1 papers
- DIO2 (iodothyronine deiodinase 2): score 0.30; CTD; 1 papers
- DIO3 (iodothyronine deiodinase 3): score 0.30; CTD; 1 papers
- DNMT3B (DNA methyltransferase 3 beta): score 0.30; CTD; 1 papers
- EPHX2 (epoxide hydrolase 2): score 0.30; CTD; 1 papers
- GABRA5 (gamma-aminobutyric acid type A receptor subunit alpha5): score 0.30; CTD; 1 papers
- NTSR1 (neurotensin receptor 1): score 0.30; CTD; 1 papers
- SFSWAP (splicing factor SWAP): score 0.30; CTD; 1 papers
- SLC16A2 (solute carrier family 16 member 2): score 0.30; CTD; 1 papers
- SOX5 (SRY-box transcription factor 5): score 0.30; CTD; 1 papers
- SOX9 (SRY-box transcription factor 9): score 0.30; CTD; 1 papers
- TBL1X (transducin beta like 1 X-linked): score 0.30; CTD; 1 papers
- NEMF (nuclear export mediator factor): score 0.30; CTD; 1 papers
- LAMC3 (laminin subunit gamma 3): score 0.30; CTD; 2 papers
- MYT1L (myelin transcription factor 1 like): score 0.30; GENOMICS_ENGLAND; 1 papers
- CIC (capicua transcriptional repressor): score 0.30; CTD; 1 papers
- HEY1 (hes related family bHLH transcription factor with YRPW motif 1): score 0.30; CTD; 1 papers
- SNTG2 (syntrophin gamma 2): score 0.30; CTD; 1 papers
- LRRN3 (leucine rich repeat neuronal 3): score 0.30; CTD; 1 papers
- NSUN2 (NOP2/Sun RNA methyltransferase 2): score 0.30; CTD; 1 papers
- GABRQ (gamma-aminobutyric acid type A receptor subunit theta): score 0.30; GENOMICS_ENGLAND; 1 papers
- ROGDI (rogdi atypical leucine zipper): score 0.30; CTD; 1 papers
- DDHD1 (DDHD domain containing 1): score 0.30; CTD; 1 papers
- CTTNBP2 (cortactin binding protein 2): score 0.30; CTD; 1 papers
- IQGAP3 (IQ motif containing GTPase activating protein 3): score 0.30; CTD; 1 papers
- TET3 (tet methylcytosine dioxygenase 3): score 0.30; CTD; 1 papers
- UNC80 (unc-80 subunit of NALCN channel complex): score 0.30; CTD; 1 papers
- LRRTM3 (leucine rich repeat transmembrane neuronal 3): score 0.30; CTD; 1 papers
- MIR486-1 (microRNA 486-1): score 0.30; CTD; 1 papers
